Set: CLOSANTEL
Species: Homo sapiens
Database: Harmonizome dataset DGIdb Drug Targets 2026
Description: A racemate comprising equimolar amounts of (R)- and (S)-clostanel. An anthelmintic, it is used (as the dihydrate of the sodium salt) in veterinary medicine for the treatment of fluke and nematode infections. (Chemical Entities of Biological Interest Ontology, CHEBI_77053)
Link: https://dgidb.org/results?searchType=drug&searchTerms=CLOSANTEL
Set type: drug
Association: protein-drug associations by data aggregation and curation
Measurement: association by data aggregation

Genes (11):
- SUMO1 (small ubiquitin like modifier 1)
- RAPGEF4 (Rap guanine nucleotide exchange factor 4)
- TSHR (thyroid stimulating hormone receptor)
- THRB (thyroid hormone receptor beta)
- KAT2A (lysine acetyltransferase 2A)
- POLH (DNA polymerase eta)
- FEN1 (flap structure-specific endonuclease 1)
- USP1 (ubiquitin specific peptidase 1)
- BAZ2B (bromodomain adjacent to zinc finger domain 2B)
- KDM4A (lysine demethylase 4A)
- EHMT2 (euchromatic histone lysine methyltransferase 2)
